LANCL1-AS1
Homo sapiens, Enrichr library lncHUB lncRNA Co-Expression

Set type: genes whose expression correlates most with the named gene across public RNA-seq samples
Resource: https://amp.pharm.mssm.edu/lnchub/

Genes (100):
LMOD2, MYOZ3, CASQ1, MYF6, PPP1R3A, CACNG1, FCN3, MYOD1, CACNA1S, CAVIN2, MYH13, MRLN, MYPN, KLHL40, MYOZ2, SFTPD, LRRC30, MYH6, CAV3, MYBPH, MYLK3, HRC, ACTN2, LIMCH1, STAC3,
PITX3, DUSP13B, CALML6, RYR1, MCEMP1, MYOZ1, CCDC141, RPL3L, APOBEC2, TMEM182, SFTPC, SMYD1, KCNA7, CSRP3, CMYA5, EPAS1, CHRNG, C10orf71, TMOD4, ATP1B4, ANKRD1, SFTPA2, TNNT3, SLN, MYBPC2,
RTKN2, STX11, TNNI1, ABCA3, CHRND, MYH2, TNNC1, EMP2, SMTNL1, CKM, AGER, COX6A2, RAPSN, LRRC36, TXLNB, MYLK2, LMOD3, LAMP3, ATP2A1, UNC45B, AMPD1, CLIC5, XIRP2, PRX, MYOT,
ACTA1, SFTPA1, MYL11, NDNF, XIRP1, TNNI2, MARCO, FITM1, CAVIN4, TNNC2, SMPX, KLHL41, TRDN, MYOG, SRL, TNNT1, AGBL1, MYL1, NRAP, C4orf54, LDB3, DHRS7C, TTN, SYT15, ACTC1
